Organism: Mus musculus
Source: Mouse Genome Informatics, Mammalian Phenotype annotations of single-gene genotypes

Genes whose perturbation gives this phenotype (1):
- Mafb (MAF bZIP transcription factor B): Mafb<kr>/Mafb<kr> PMID:14207033

Phenotype: abnormal otic capsule development
any anomaly in the embryonic cartilage covering that surrounds the inner ear mechanism and develops into bone
Identifier: MP:0010397
Synonyms: abnormal auditory capsule development
Parent terms: is a abnormal otic capsule morphology; is a abnormal otic vesicle development
